Organism: Candida albicans SC5314
Source: Candida Genome Database phenotype annotations

Genes whose perturbation gives this phenotype (1):
- STP2 (Stp2p): null, homozygous diploid, classical genetics, sensitivity indicates a defect in uptake of branched-chain amino acids PMID:16227594

Phenotype: resistance to chemicals: decreased (sulfonylurea herbicide MM)
Parent terms: is a resistance to chemicals: decreased
